Organism: Macaca mulatta
Source: Gene Ontology annotations
Aspect: cellular component
Evidence codes: IEA electronic annotation

Genes annotated directly (1):
- SLC4A10 (solute carrier family 4 member 10): located in, IEA

GO term: basal dendrite
A dendrite that emerges near the basal pole of a neuron. In bipolar neurons, basal dendrites are either on the same side of the soma as the axon, or project toward the axon.
Identifier: GO:0097441
Synonyms: basilar dendrite
Parent terms: is a dendrite
